negative regulation of MHC class I biosynthetic process (GO:0045344)
Mus musculus, miEAA, GO Annotations indirect mature

microRNAs (5):
- mmu-miR-3093-5p
- mmu-miR-466f-3p
- mmu-miR-466m-3p
- mmu-miR-466o-3p
- mmu-miR-3102-3p
